Relations of Homo sapiens MLEC in MSigDB transcription factor motif sets, through Pathway Commons

MLEC has its expression controlled by ELK1; ETS1; GABPA; GABPB1; GABPB2; GATA3; HNF4A; JUN; NFE2; NKX2-1; TP53.